# 14691248

Organism: Rattus norvegicus
Source: miEAA, miRBase Pubmed precursor

microRNAs (90):
rno-mir-132 rno-mir-135b rno-let-7a-2 rno-mir-340-2 rno-mir-327 rno-mir-349 rno-mir-15b rno-mir-138-2 rno-mir-20a rno-let-7e rno-mir-130b rno-mir-130a rno-let-7b rno-mir-124-3 rno-mir-30b rno-let-7c-1 rno-mir-125b-1 rno-mir-322-1 rno-mir-340-1 rno-mir-323 rno-mir-9a-3 rno-mir-151 rno-mir-352 rno-let-7f-1 rno-mir-221
rno-mir-34a rno-mir-9a-2 rno-mir-335 rno-mir-9a-1 rno-mir-21 rno-mir-328a rno-mir-19b-2 rno-mir-343 rno-mir-93 rno-mir-350-1 rno-mir-22 rno-mir-347 rno-mir-30c-2 rno-let-7c-2 rno-mir-336 rno-mir-301a rno-mir-16 rno-mir-100 rno-mir-140 rno-mir-191a rno-mir-342 rno-mir-127 rno-mir-345 rno-mir-339 rno-mir-341
rno-mir-99b rno-mir-99a rno-mir-344a-1 rno-let-7a-1 rno-mir-350-2 rno-mir-325 rno-mir-103-2 rno-mir-181a-2 rno-mir-103-1 rno-mir-124-2 rno-mir-128-2 rno-mir-7a-1 rno-mir-322-2 rno-let-7i rno-mir-218a-1 rno-mir-148b rno-let-7d rno-mir-129-2 rno-mir-138-1 rno-mir-19b-1 rno-mir-218a-2 rno-mir-331 rno-mir-98 rno-mir-124-1 rno-mir-18a
rno-mir-324 rno-mir-326 rno-mir-29a rno-mir-346 rno-mir-351-1 rno-let-7f-2 rno-mir-337 rno-mir-330 rno-mir-338 rno-mir-351-2 rno-mir-30c-1 rno-mir-125b-2 rno-mir-30d rno-mir-101b rno-mir-329
